# nucleolus (GO:0005730) (part 1 of 2)

Organism: Homo sapiens
Source: miEAA, GO Annotations indirect mature

microRNAs (2420):
hsa-let-7a-2-3p, hsa-let-7a-3p, hsa-let-7a-5p, hsa-let-7b-3p, hsa-let-7b-5p, hsa-let-7c-3p, hsa-let-7c-5p, hsa-let-7d-5p, hsa-let-7e-3p, hsa-let-7e-5p, hsa-let-7f-1-3p, hsa-let-7f-2-3p, hsa-let-7f-5p, hsa-let-7g-3p, hsa-let-7g-5p, hsa-let-7i-5p, hsa-miR-1-3p, hsa-miR-1-5p, hsa-miR-100-3p, hsa-miR-100-5p, hsa-miR-101-3p, hsa-miR-101-5p, hsa-miR-103a-2-5p, hsa-miR-103a-3p, hsa-miR-103b,
hsa-miR-105-5p, hsa-miR-106a-3p, hsa-miR-106a-5p, hsa-miR-106b-3p, hsa-miR-106b-5p, hsa-miR-107, hsa-miR-10a-3p, hsa-miR-10a-5p, hsa-miR-10b-3p, hsa-miR-10b-5p, hsa-miR-1178-3p, hsa-miR-1178-5p, hsa-miR-1179, hsa-miR-1180-3p, hsa-miR-1180-5p, hsa-miR-1182, hsa-miR-1183, hsa-miR-1184, hsa-miR-1185-1-3p, hsa-miR-1185-2-3p, hsa-miR-1185-5p, hsa-miR-1193, hsa-miR-1197, hsa-miR-1199-3p, hsa-miR-1199-5p,
hsa-miR-1200, hsa-miR-1202, hsa-miR-1203, hsa-miR-1205, hsa-miR-1206, hsa-miR-1207-3p, hsa-miR-1207-5p, hsa-miR-1208, hsa-miR-122-3p, hsa-miR-122-5p, hsa-miR-1224-3p, hsa-miR-1224-5p, hsa-miR-1225-3p, hsa-miR-1225-5p, hsa-miR-1226-3p, hsa-miR-1226-5p, hsa-miR-1227-3p, hsa-miR-1227-5p, hsa-miR-1228-3p, hsa-miR-1228-5p, hsa-miR-1229-3p, hsa-miR-1229-5p, hsa-miR-122b-3p, hsa-miR-122b-5p, hsa-miR-1233-3p,
hsa-miR-1233-5p, hsa-miR-1234-3p, hsa-miR-1236-3p, hsa-miR-1236-5p, hsa-miR-1237-3p, hsa-miR-1237-5p, hsa-miR-1238-3p, hsa-miR-1238-5p, hsa-miR-124-3p, hsa-miR-124-5p, hsa-miR-1243, hsa-miR-1245a, hsa-miR-1245b-3p, hsa-miR-1245b-5p, hsa-miR-1246, hsa-miR-1247-3p, hsa-miR-1247-5p, hsa-miR-1248, hsa-miR-1249-5p, hsa-miR-1250-3p, hsa-miR-1250-5p, hsa-miR-1251-3p, hsa-miR-1251-5p, hsa-miR-1252-3p, hsa-miR-1252-5p,
hsa-miR-1253, hsa-miR-1255a, hsa-miR-1255b-2-3p, hsa-miR-1255b-5p, hsa-miR-1256, hsa-miR-1257, hsa-miR-1258, hsa-miR-125a-3p, hsa-miR-125a-5p, hsa-miR-125b-1-3p, hsa-miR-125b-2-3p, hsa-miR-125b-5p, hsa-miR-126-3p, hsa-miR-126-5p, hsa-miR-1260a, hsa-miR-1260b, hsa-miR-1261, hsa-miR-1262, hsa-miR-1263, hsa-miR-1264, hsa-miR-1265, hsa-miR-1266-3p, hsa-miR-1266-5p, hsa-miR-1267, hsa-miR-1268a,
hsa-miR-1268b, hsa-miR-1269a, hsa-miR-1269b, hsa-miR-127-3p, hsa-miR-127-5p, hsa-miR-1270, hsa-miR-1271-3p, hsa-miR-1271-5p, hsa-miR-1272, hsa-miR-1273h-3p, hsa-miR-1273h-5p, hsa-miR-1275, hsa-miR-1276, hsa-miR-1277-3p, hsa-miR-1277-5p, hsa-miR-1278, hsa-miR-1279, hsa-miR-128-1-5p, hsa-miR-128-2-5p, hsa-miR-128-3p, hsa-miR-1281, hsa-miR-1283, hsa-miR-1284, hsa-miR-1285-3p, hsa-miR-1285-5p,
hsa-miR-1286, hsa-miR-1287-3p, hsa-miR-1287-5p, hsa-miR-1288-3p, hsa-miR-1288-5p, hsa-miR-1289, hsa-miR-129-1-3p, hsa-miR-129-2-3p, hsa-miR-129-5p, hsa-miR-1290, hsa-miR-1291, hsa-miR-1292-3p, hsa-miR-1293, hsa-miR-1294, hsa-miR-1295a, hsa-miR-1295b-3p, hsa-miR-1295b-5p, hsa-miR-1296-3p, hsa-miR-1296-5p, hsa-miR-1297, hsa-miR-1298-5p, hsa-miR-1299, hsa-miR-1301-3p, hsa-miR-1302, hsa-miR-1303,
hsa-miR-1304-3p, hsa-miR-1304-5p, hsa-miR-1305, hsa-miR-1306-3p, hsa-miR-1306-5p, hsa-miR-1307-3p, hsa-miR-130a-3p, hsa-miR-130a-5p, hsa-miR-130b-3p, hsa-miR-130b-5p, hsa-miR-132-3p, hsa-miR-132-5p, hsa-miR-1321, hsa-miR-1322, hsa-miR-1323, hsa-miR-1324, hsa-miR-133a-3p, hsa-miR-133a-5p, hsa-miR-133b, hsa-miR-134-5p, hsa-miR-1343-3p, hsa-miR-1343-5p, hsa-miR-135a-3p, hsa-miR-135a-5p, hsa-miR-135b-3p,
hsa-miR-135b-5p, hsa-miR-136-3p, hsa-miR-136-5p, hsa-miR-137-3p, hsa-miR-138-1-3p, hsa-miR-138-2-3p, hsa-miR-138-5p, hsa-miR-139-3p, hsa-miR-139-5p, hsa-miR-140-3p, hsa-miR-140-5p, hsa-miR-141-3p, hsa-miR-141-5p, hsa-miR-142-3p, hsa-miR-142-5p, hsa-miR-143-3p, hsa-miR-143-5p, hsa-miR-144-3p, hsa-miR-144-5p, hsa-miR-145-3p, hsa-miR-145-5p, hsa-miR-1468-3p, hsa-miR-1468-5p, hsa-miR-146a-3p, hsa-miR-146a-5p,
hsa-miR-146b-3p, hsa-miR-146b-5p, hsa-miR-1470, hsa-miR-1471, hsa-miR-147a, hsa-miR-147b-3p, hsa-miR-148a-3p, hsa-miR-148a-5p, hsa-miR-148b-3p, hsa-miR-148b-5p, hsa-miR-149-3p, hsa-miR-149-5p, hsa-miR-150-3p, hsa-miR-150-5p, hsa-miR-151a-3p, hsa-miR-151a-5p, hsa-miR-151b, hsa-miR-152-3p, hsa-miR-152-5p, hsa-miR-153-3p, hsa-miR-153-5p, hsa-miR-1537-3p, hsa-miR-1537-5p, hsa-miR-1538, hsa-miR-154-3p,
hsa-miR-154-5p, hsa-miR-155-3p, hsa-miR-155-5p, hsa-miR-1587, hsa-miR-15a-3p, hsa-miR-15a-5p, hsa-miR-15b-3p, hsa-miR-15b-5p, hsa-miR-16-1-3p, hsa-miR-16-2-3p, hsa-miR-16-5p, hsa-miR-17-3p, hsa-miR-17-5p, hsa-miR-181a-2-3p, hsa-miR-181a-3p, hsa-miR-181a-5p, hsa-miR-181b-2-3p, hsa-miR-181b-3p, hsa-miR-181b-5p, hsa-miR-181c-3p, hsa-miR-181c-5p, hsa-miR-181d-5p, hsa-miR-182-3p, hsa-miR-182-5p, hsa-miR-1825,
hsa-miR-1827, hsa-miR-183-3p, hsa-miR-183-5p, hsa-miR-184, hsa-miR-185-3p, hsa-miR-185-5p, hsa-miR-186-3p, hsa-miR-186-5p, hsa-miR-187-3p, hsa-miR-187-5p, hsa-miR-188-3p, hsa-miR-188-5p, hsa-miR-18a-3p, hsa-miR-18a-5p, hsa-miR-18b-3p, hsa-miR-18b-5p, hsa-miR-1908-3p, hsa-miR-1908-5p, hsa-miR-1909-3p, hsa-miR-1909-5p, hsa-miR-190a-3p, hsa-miR-190a-5p, hsa-miR-190b-5p, hsa-miR-191-3p, hsa-miR-191-5p,
hsa-miR-1910-3p, hsa-miR-1910-5p, hsa-miR-1911-3p, hsa-miR-1911-5p, hsa-miR-1912-3p, hsa-miR-1913, hsa-miR-1914-3p, hsa-miR-1914-5p, hsa-miR-1915-3p, hsa-miR-1915-5p, hsa-miR-192-3p, hsa-miR-192-5p, hsa-miR-193a-3p, hsa-miR-193a-5p, hsa-miR-193b-3p, hsa-miR-193b-5p, hsa-miR-194-3p, hsa-miR-194-5p, hsa-miR-195-3p, hsa-miR-195-5p, hsa-miR-196a-3p, hsa-miR-196a-5p, hsa-miR-196b-3p, hsa-miR-196b-5p, hsa-miR-197-3p,
hsa-miR-1972, hsa-miR-1976, hsa-miR-198, hsa-miR-199a-3p, hsa-miR-199a-5p, hsa-miR-199b-3p, hsa-miR-199b-5p, hsa-miR-19a-3p, hsa-miR-19a-5p, hsa-miR-19b-1-5p, hsa-miR-19b-2-5p, hsa-miR-19b-3p, hsa-miR-200a-3p, hsa-miR-200a-5p, hsa-miR-200b-3p, hsa-miR-200b-5p, hsa-miR-200c-3p, hsa-miR-200c-5p, hsa-miR-202-3p, hsa-miR-202-5p, hsa-miR-203a-3p, hsa-miR-203a-5p, hsa-miR-203b-3p, hsa-miR-203b-5p, hsa-miR-204-3p,
hsa-miR-204-5p, hsa-miR-205-3p, hsa-miR-205-5p, hsa-miR-2052, hsa-miR-2053, hsa-miR-2054, hsa-miR-206, hsa-miR-208a-3p, hsa-miR-208a-5p, hsa-miR-208b-3p, hsa-miR-208b-5p, hsa-miR-20a-3p, hsa-miR-20a-5p, hsa-miR-20b-3p, hsa-miR-20b-5p, hsa-miR-21-3p, hsa-miR-21-5p, hsa-miR-210-3p, hsa-miR-210-5p, hsa-miR-211-3p, hsa-miR-211-5p, hsa-miR-2110, hsa-miR-2113, hsa-miR-2114-3p, hsa-miR-2114-5p,
hsa-miR-2115-3p, hsa-miR-2115-5p, hsa-miR-2116-3p, hsa-miR-2117, hsa-miR-212-3p, hsa-miR-212-5p, hsa-miR-214-3p, hsa-miR-214-5p, hsa-miR-215-3p, hsa-miR-215-5p, hsa-miR-216a-3p, hsa-miR-216a-5p, hsa-miR-216b-3p, hsa-miR-216b-5p, hsa-miR-217-5p, hsa-miR-218-1-3p, hsa-miR-218-2-3p, hsa-miR-218-5p, hsa-miR-219a-1-3p, hsa-miR-219a-2-3p, hsa-miR-219a-5p, hsa-miR-219b-3p, hsa-miR-219b-5p, hsa-miR-22-3p, hsa-miR-22-5p,
hsa-miR-221-3p, hsa-miR-221-5p, hsa-miR-222-3p, hsa-miR-222-5p, hsa-miR-223-3p, hsa-miR-223-5p, hsa-miR-224-3p, hsa-miR-224-5p, hsa-miR-2276-3p, hsa-miR-2276-5p, hsa-miR-2277-3p, hsa-miR-2278, hsa-miR-2355-3p, hsa-miR-2355-5p, hsa-miR-2392, hsa-miR-23a-3p, hsa-miR-23a-5p, hsa-miR-23b-3p, hsa-miR-23b-5p, hsa-miR-23c, hsa-miR-24-1-5p, hsa-miR-24-2-5p, hsa-miR-24-3p, hsa-miR-2467-3p, hsa-miR-2467-5p,
hsa-miR-25-3p, hsa-miR-25-5p, hsa-miR-2681-3p, hsa-miR-2681-5p, hsa-miR-2682-3p, hsa-miR-2682-5p, hsa-miR-26a-1-3p, hsa-miR-26a-2-3p, hsa-miR-26a-5p, hsa-miR-26b-3p, hsa-miR-26b-5p, hsa-miR-27a-3p, hsa-miR-27a-5p, hsa-miR-27b-3p, hsa-miR-27b-5p, hsa-miR-28-3p, hsa-miR-28-5p, hsa-miR-2861, hsa-miR-2909, hsa-miR-296-3p, hsa-miR-296-5p, hsa-miR-297, hsa-miR-298, hsa-miR-299-3p, hsa-miR-299-5p,
hsa-miR-29a-3p, hsa-miR-29a-5p, hsa-miR-29b-1-5p, hsa-miR-29b-2-5p, hsa-miR-29b-3p, hsa-miR-29c-3p, hsa-miR-300, hsa-miR-301a-3p, hsa-miR-301a-5p, hsa-miR-301b-3p, hsa-miR-301b-5p, hsa-miR-302a-3p, hsa-miR-302a-5p, hsa-miR-302b-3p, hsa-miR-302b-5p, hsa-miR-302c-3p, hsa-miR-302c-5p, hsa-miR-302d-3p, hsa-miR-302d-5p, hsa-miR-302e, hsa-miR-302f, hsa-miR-3064-3p, hsa-miR-3064-5p, hsa-miR-3065-3p, hsa-miR-3065-5p,
hsa-miR-3074-3p, hsa-miR-3074-5p, hsa-miR-30a-3p, hsa-miR-30a-5p, hsa-miR-30b-3p, hsa-miR-30b-5p, hsa-miR-30c-1-3p, hsa-miR-30c-2-3p, hsa-miR-30c-5p, hsa-miR-30d-3p, hsa-miR-30d-5p, hsa-miR-30e-3p, hsa-miR-30e-5p, hsa-miR-31-3p, hsa-miR-31-5p, hsa-miR-3115, hsa-miR-3116, hsa-miR-3117-3p, hsa-miR-3117-5p, hsa-miR-3118, hsa-miR-3119, hsa-miR-3120-3p, hsa-miR-3120-5p, hsa-miR-3121-3p, hsa-miR-3121-5p,
hsa-miR-3122, hsa-miR-3123, hsa-miR-3124-3p, hsa-miR-3125, hsa-miR-3126-3p, hsa-miR-3126-5p, hsa-miR-3127-3p, hsa-miR-3127-5p, hsa-miR-3128, hsa-miR-3129-5p, hsa-miR-3130-3p, hsa-miR-3130-5p, hsa-miR-3131, hsa-miR-3133, hsa-miR-3134, hsa-miR-3135a, hsa-miR-3135b, hsa-miR-3136-3p, hsa-miR-3136-5p, hsa-miR-3137, hsa-miR-3138, hsa-miR-3139, hsa-miR-3140-3p, hsa-miR-3140-5p, hsa-miR-3142,
hsa-miR-3143, hsa-miR-3144-3p, hsa-miR-3144-5p, hsa-miR-3145-3p, hsa-miR-3145-5p, hsa-miR-3146, hsa-miR-3147, hsa-miR-3148, hsa-miR-3149, hsa-miR-3150a-3p, hsa-miR-3150a-5p, hsa-miR-3150b-3p, hsa-miR-3150b-5p, hsa-miR-3151-3p, hsa-miR-3151-5p, hsa-miR-3152-3p, hsa-miR-3153, hsa-miR-3154, hsa-miR-3155a, hsa-miR-3155b, hsa-miR-3156-3p, hsa-miR-3156-5p, hsa-miR-3157-3p, hsa-miR-3157-5p, hsa-miR-3158-3p,
hsa-miR-3158-5p, hsa-miR-3159, hsa-miR-3160-3p, hsa-miR-3160-5p, hsa-miR-3161, hsa-miR-3162-3p, hsa-miR-3162-5p, hsa-miR-3163, hsa-miR-3164, hsa-miR-3165, hsa-miR-3166, hsa-miR-3167, hsa-miR-3168, hsa-miR-3169, hsa-miR-3170, hsa-miR-3171, hsa-miR-3173-3p, hsa-miR-3173-5p, hsa-miR-3174, hsa-miR-3175, hsa-miR-3176, hsa-miR-3177-5p, hsa-miR-3178, hsa-miR-3179, hsa-miR-3180,
hsa-miR-3180-3p, hsa-miR-3180-5p, hsa-miR-3182, hsa-miR-3183, hsa-miR-3184-3p, hsa-miR-3184-5p, hsa-miR-3185, hsa-miR-3186-5p, hsa-miR-3187-3p, hsa-miR-3187-5p, hsa-miR-3188, hsa-miR-3189-3p, hsa-miR-3189-5p, hsa-miR-3190-3p, hsa-miR-3190-5p, hsa-miR-3191-3p, hsa-miR-3191-5p, hsa-miR-3192-3p, hsa-miR-3192-5p, hsa-miR-3194-3p, hsa-miR-3194-5p, hsa-miR-3195, hsa-miR-3196, hsa-miR-3197, hsa-miR-3198,
hsa-miR-3199, hsa-miR-32-3p, hsa-miR-32-5p, hsa-miR-3200-3p, hsa-miR-3200-5p, hsa-miR-3201, hsa-miR-3202, hsa-miR-320a-3p, hsa-miR-320b, hsa-miR-320c, hsa-miR-320d, hsa-miR-320e, hsa-miR-323a-3p, hsa-miR-323a-5p, hsa-miR-323b-3p, hsa-miR-323b-5p, hsa-miR-324-3p, hsa-miR-324-5p, hsa-miR-325, hsa-miR-326, hsa-miR-328-3p, hsa-miR-328-5p, hsa-miR-329-3p, hsa-miR-329-5p, hsa-miR-330-3p,
hsa-miR-330-5p, hsa-miR-331-3p, hsa-miR-331-5p, hsa-miR-335-3p, hsa-miR-335-5p, hsa-miR-337-3p, hsa-miR-338-3p, hsa-miR-338-5p, hsa-miR-339-5p, hsa-miR-33a-3p, hsa-miR-33a-5p, hsa-miR-33b-3p, hsa-miR-33b-5p, hsa-miR-340-3p, hsa-miR-340-5p, hsa-miR-342-3p, hsa-miR-342-5p, hsa-miR-345-3p, hsa-miR-345-5p, hsa-miR-346, hsa-miR-34a-3p, hsa-miR-34a-5p, hsa-miR-34b-3p, hsa-miR-34b-5p, hsa-miR-34c-3p,
hsa-miR-34c-5p, hsa-miR-3529-3p, hsa-miR-3529-5p, hsa-miR-3605-3p, hsa-miR-3605-5p, hsa-miR-3606-3p, hsa-miR-3606-5p, hsa-miR-3609, hsa-miR-361-3p, hsa-miR-361-5p, hsa-miR-3611, hsa-miR-3612, hsa-miR-3613-3p, hsa-miR-3613-5p, hsa-miR-3614-3p, hsa-miR-3614-5p, hsa-miR-3615, hsa-miR-3616-3p, hsa-miR-3616-5p, hsa-miR-3617-3p, hsa-miR-3617-5p, hsa-miR-3619-5p, hsa-miR-362-3p, hsa-miR-362-5p, hsa-miR-3620-3p,
hsa-miR-3620-5p, hsa-miR-3621, hsa-miR-3622a-3p, hsa-miR-3622a-5p, hsa-miR-3622b-3p, hsa-miR-3622b-5p, hsa-miR-363-3p, hsa-miR-363-5p, hsa-miR-3646, hsa-miR-3648, hsa-miR-3649, hsa-miR-3650, hsa-miR-3651, hsa-miR-3652, hsa-miR-3654, hsa-miR-3655, hsa-miR-3657, hsa-miR-3658, hsa-miR-3659, hsa-miR-365a-3p, hsa-miR-365a-5p, hsa-miR-365b-3p, hsa-miR-365b-5p, hsa-miR-3660, hsa-miR-3661,
hsa-miR-3662, hsa-miR-3663-3p, hsa-miR-3663-5p, hsa-miR-3664-3p, hsa-miR-3664-5p, hsa-miR-3665, hsa-miR-3666, hsa-miR-3667-3p, hsa-miR-3667-5p, hsa-miR-3668, hsa-miR-367-3p, hsa-miR-367-5p, hsa-miR-3671, hsa-miR-3672, hsa-miR-3674, hsa-miR-3675-3p, hsa-miR-3677-3p, hsa-miR-3677-5p, hsa-miR-3678-3p, hsa-miR-3678-5p, hsa-miR-3679-3p, hsa-miR-3679-5p, hsa-miR-3680-3p, hsa-miR-3680-5p, hsa-miR-3681-3p,
hsa-miR-3681-5p, hsa-miR-3682-3p, hsa-miR-3682-5p, hsa-miR-3684, hsa-miR-3685, hsa-miR-3686, hsa-miR-3688-3p, hsa-miR-3688-5p, hsa-miR-3689a-3p, hsa-miR-3689a-5p, hsa-miR-3689b-3p, hsa-miR-3689b-5p, hsa-miR-3689c, hsa-miR-3689d, hsa-miR-3689e, hsa-miR-3689f, hsa-miR-369-3p, hsa-miR-369-5p, hsa-miR-3690, hsa-miR-3691-3p, hsa-miR-3691-5p, hsa-miR-3692-3p, hsa-miR-3692-5p, hsa-miR-370-3p, hsa-miR-370-5p,
hsa-miR-3713, hsa-miR-3714, hsa-miR-371a-3p, hsa-miR-371a-5p, hsa-miR-371b-3p, hsa-miR-371b-5p, hsa-miR-372-3p, hsa-miR-372-5p, hsa-miR-373-3p, hsa-miR-373-5p, hsa-miR-374a-3p, hsa-miR-374a-5p, hsa-miR-374b-3p, hsa-miR-374b-5p, hsa-miR-374c-3p, hsa-miR-374c-5p, hsa-miR-375-3p, hsa-miR-376a-2-5p, hsa-miR-376a-3p, hsa-miR-376a-5p, hsa-miR-376b-3p, hsa-miR-376b-5p, hsa-miR-376c-3p, hsa-miR-376c-5p, hsa-miR-377-3p,
hsa-miR-377-5p, hsa-miR-378a-3p, hsa-miR-378a-5p, hsa-miR-378c, hsa-miR-378g, hsa-miR-378j, hsa-miR-379-3p, hsa-miR-379-5p, hsa-miR-380-3p, hsa-miR-380-5p, hsa-miR-381-3p, hsa-miR-381-5p, hsa-miR-382-3p, hsa-miR-382-5p, hsa-miR-383-3p, hsa-miR-383-5p, hsa-miR-384, hsa-miR-3907, hsa-miR-3908, hsa-miR-3909, hsa-miR-3910, hsa-miR-3911, hsa-miR-3912-3p, hsa-miR-3913-5p, hsa-miR-3914,
hsa-miR-3915, hsa-miR-3916, hsa-miR-3917, hsa-miR-3918, hsa-miR-3919, hsa-miR-3920, hsa-miR-3921, hsa-miR-3922-3p, hsa-miR-3922-5p, hsa-miR-3923, hsa-miR-3924, hsa-miR-3925-3p, hsa-miR-3925-5p, hsa-miR-3926, hsa-miR-3927-3p, hsa-miR-3927-5p, hsa-miR-3928-3p, hsa-miR-3928-5p, hsa-miR-3929, hsa-miR-3934-3p, hsa-miR-3934-5p, hsa-miR-3935, hsa-miR-3936, hsa-miR-3937, hsa-miR-3939,
hsa-miR-3940-5p, hsa-miR-3941, hsa-miR-3942-3p, hsa-miR-3942-5p, hsa-miR-3943, hsa-miR-3944-5p, hsa-miR-3945, hsa-miR-3972, hsa-miR-3973, hsa-miR-3974, hsa-miR-3975, hsa-miR-3976, hsa-miR-3977, hsa-miR-3978, hsa-miR-409-3p, hsa-miR-409-5p, hsa-miR-410-3p, hsa-miR-410-5p, hsa-miR-411-3p, hsa-miR-411-5p, hsa-miR-412-3p, hsa-miR-421, hsa-miR-422a, hsa-miR-423-3p, hsa-miR-423-5p,
hsa-miR-424-3p, hsa-miR-424-5p, hsa-miR-425-3p, hsa-miR-425-5p, hsa-miR-4251, hsa-miR-4252, hsa-miR-4253, hsa-miR-4254, hsa-miR-4255, hsa-miR-4256, hsa-miR-4257, hsa-miR-4258, hsa-miR-4259, hsa-miR-4260, hsa-miR-4261, hsa-miR-4262, hsa-miR-4263, hsa-miR-4264, hsa-miR-4265, hsa-miR-4266, hsa-miR-4267, hsa-miR-4268, hsa-miR-4269, hsa-miR-4270, hsa-miR-4271,
hsa-miR-4272, hsa-miR-4273, hsa-miR-4274, hsa-miR-4275, hsa-miR-4276, hsa-miR-4277, hsa-miR-4278, hsa-miR-4279, hsa-miR-4280, hsa-miR-4281, hsa-miR-4282, hsa-miR-4283, hsa-miR-4284, hsa-miR-4285, hsa-miR-4286, hsa-miR-4287, hsa-miR-4289, hsa-miR-429, hsa-miR-4290, hsa-miR-4291, hsa-miR-4292, hsa-miR-4293, hsa-miR-4294, hsa-miR-4295, hsa-miR-4296,
hsa-miR-4297, hsa-miR-4298, hsa-miR-4299, hsa-miR-4300, hsa-miR-4301, hsa-miR-4302, hsa-miR-4303, hsa-miR-4304, hsa-miR-4305, hsa-miR-4306, hsa-miR-4307, hsa-miR-4308, hsa-miR-4309, hsa-miR-431-3p, hsa-miR-431-5p, hsa-miR-4310, hsa-miR-4311, hsa-miR-4312, hsa-miR-4313, hsa-miR-4314, hsa-miR-4316, hsa-miR-4317, hsa-miR-4318, hsa-miR-4319, hsa-miR-432-3p,
hsa-miR-432-5p, hsa-miR-4320, hsa-miR-4322, hsa-miR-4323, hsa-miR-4324, hsa-miR-4325, hsa-miR-4326, hsa-miR-4327, hsa-miR-4328, hsa-miR-4329, hsa-miR-433-3p, hsa-miR-4330, hsa-miR-4418, hsa-miR-4420, hsa-miR-4421, hsa-miR-4422, hsa-miR-4423-3p, hsa-miR-4423-5p, hsa-miR-4424, hsa-miR-4425, hsa-miR-4426, hsa-miR-4427, hsa-miR-4428, hsa-miR-4429, hsa-miR-4430,
hsa-miR-4432, hsa-miR-4433a-3p, hsa-miR-4433a-5p, hsa-miR-4433b-3p, hsa-miR-4433b-5p, hsa-miR-4434, hsa-miR-4435, hsa-miR-4436a, hsa-miR-4436b-3p, hsa-miR-4436b-5p, hsa-miR-4437, hsa-miR-4438, hsa-miR-4439, hsa-miR-4440, hsa-miR-4441, hsa-miR-4442, hsa-miR-4443, hsa-miR-4445-3p, hsa-miR-4445-5p, hsa-miR-4446-3p, hsa-miR-4446-5p, hsa-miR-4447, hsa-miR-4448, hsa-miR-4449, hsa-miR-4450,
hsa-miR-4451, hsa-miR-4452, hsa-miR-4453, hsa-miR-4454, hsa-miR-4455, hsa-miR-4456, hsa-miR-4457, hsa-miR-4458, hsa-miR-4460, hsa-miR-4462, hsa-miR-4463, hsa-miR-4464, hsa-miR-4465, hsa-miR-4466, hsa-miR-4467, hsa-miR-4468, hsa-miR-4469, hsa-miR-4470, hsa-miR-4471, hsa-miR-4472, hsa-miR-4473, hsa-miR-4474-3p, hsa-miR-4474-5p, hsa-miR-4475, hsa-miR-4476,
hsa-miR-4477a, hsa-miR-4477b, hsa-miR-4478, hsa-miR-448, hsa-miR-4480, hsa-miR-4481, hsa-miR-4482-3p, hsa-miR-4482-5p, hsa-miR-4483, hsa-miR-4484, hsa-miR-4485-5p, hsa-miR-4486, hsa-miR-4487, hsa-miR-4488, hsa-miR-4489, hsa-miR-4490, hsa-miR-4491, hsa-miR-4492, hsa-miR-4493, hsa-miR-4494, hsa-miR-4495, hsa-miR-4496, hsa-miR-4497, hsa-miR-4498, hsa-miR-4499,
hsa-miR-449a, hsa-miR-449b-3p, hsa-miR-449b-5p, hsa-miR-449c-3p, hsa-miR-449c-5p, hsa-miR-4500, hsa-miR-4501, hsa-miR-4502, hsa-miR-4503, hsa-miR-4504, hsa-miR-4505, hsa-miR-4506, hsa-miR-4507, hsa-miR-4508, hsa-miR-4509, hsa-miR-450a-1-3p, hsa-miR-450a-2-3p, hsa-miR-450a-5p, hsa-miR-450b-3p, hsa-miR-450b-5p, hsa-miR-4510, hsa-miR-4511, hsa-miR-4513, hsa-miR-4514, hsa-miR-4515,
hsa-miR-4516, hsa-miR-4517, hsa-miR-4518, hsa-miR-4519, hsa-miR-451a, hsa-miR-451b, hsa-miR-452-3p, hsa-miR-452-5p, hsa-miR-4520-2-3p, hsa-miR-4520-3p, hsa-miR-4521, hsa-miR-4522, hsa-miR-4523, hsa-miR-4524a-3p, hsa-miR-4524a-5p, hsa-miR-4524b-3p, hsa-miR-4524b-5p, hsa-miR-4525, hsa-miR-4526, hsa-miR-4527, hsa-miR-4528, hsa-miR-4529-3p, hsa-miR-4529-5p, hsa-miR-4530, hsa-miR-4531,
hsa-miR-4533, hsa-miR-4534, hsa-miR-4535, hsa-miR-4536-3p, hsa-miR-4536-5p, hsa-miR-4537, hsa-miR-4538, hsa-miR-4539, hsa-miR-454-3p, hsa-miR-454-5p, hsa-miR-4540, hsa-miR-455-3p, hsa-miR-455-5p, hsa-miR-4632-3p, hsa-miR-4632-5p, hsa-miR-4633-3p, hsa-miR-4633-5p, hsa-miR-4634, hsa-miR-4635, hsa-miR-4636, hsa-miR-4638-3p, hsa-miR-4638-5p, hsa-miR-4639-3p, hsa-miR-4639-5p, hsa-miR-4640-5p,
hsa-miR-4641, hsa-miR-4642, hsa-miR-4643, hsa-miR-4644, hsa-miR-4645-3p, hsa-miR-4645-5p, hsa-miR-4646-3p, hsa-miR-4646-5p, hsa-miR-4647, hsa-miR-4648, hsa-miR-4649-3p, hsa-miR-4649-5p, hsa-miR-4650-3p, hsa-miR-4650-5p, hsa-miR-4651, hsa-miR-4652-5p, hsa-miR-4653-3p, hsa-miR-4653-5p, hsa-miR-4654, hsa-miR-4655-5p, hsa-miR-4656, hsa-miR-4657, hsa-miR-4658, hsa-miR-4659a-3p, hsa-miR-4659a-5p,
hsa-miR-4659b-3p, hsa-miR-4659b-5p, hsa-miR-466, hsa-miR-4660, hsa-miR-4661-3p, hsa-miR-4662a-3p, hsa-miR-4662a-5p, hsa-miR-4662b, hsa-miR-4664-3p, hsa-miR-4664-5p, hsa-miR-4665-3p, hsa-miR-4665-5p, hsa-miR-4666a-3p, hsa-miR-4666a-5p, hsa-miR-4666b, hsa-miR-4667-3p, hsa-miR-4667-5p, hsa-miR-4668-3p, hsa-miR-4668-5p, hsa-miR-4669, hsa-miR-4670-3p, hsa-miR-4670-5p, hsa-miR-4671-3p, hsa-miR-4671-5p, hsa-miR-4672,
hsa-miR-4673, hsa-miR-4674, hsa-miR-4675, hsa-miR-4676-3p, hsa-miR-4676-5p, hsa-miR-4677-3p, hsa-miR-4677-5p, hsa-miR-4678, hsa-miR-4679, hsa-miR-4680-3p, hsa-miR-4680-5p, hsa-miR-4681, hsa-miR-4682, hsa-miR-4683, hsa-miR-4684-3p, hsa-miR-4684-5p, hsa-miR-4685-3p, hsa-miR-4685-5p, hsa-miR-4686, hsa-miR-4687-3p, hsa-miR-4687-5p, hsa-miR-4688, hsa-miR-4689, hsa-miR-4690-3p, hsa-miR-4690-5p,
hsa-miR-4691-3p, hsa-miR-4691-5p, hsa-miR-4692, hsa-miR-4693-3p, hsa-miR-4693-5p, hsa-miR-4694-3p, hsa-miR-4694-5p, hsa-miR-4695-3p, hsa-miR-4695-5p, hsa-miR-4696, hsa-miR-4697-3p, hsa-miR-4697-5p, hsa-miR-4698, hsa-miR-4699-3p, hsa-miR-4699-5p, hsa-miR-4700-3p, hsa-miR-4700-5p, hsa-miR-4701-3p, hsa-miR-4701-5p, hsa-miR-4703-3p, hsa-miR-4703-5p, hsa-miR-4704-3p, hsa-miR-4704-5p, hsa-miR-4705, hsa-miR-4706,
hsa-miR-4707-3p, hsa-miR-4707-5p, hsa-miR-4708-3p, hsa-miR-4708-5p, hsa-miR-4709-3p, hsa-miR-4709-5p, hsa-miR-4710, hsa-miR-4711-3p, hsa-miR-4711-5p, hsa-miR-4712-3p, hsa-miR-4712-5p, hsa-miR-4713-3p, hsa-miR-4713-5p, hsa-miR-4714-3p, hsa-miR-4714-5p, hsa-miR-4715-3p, hsa-miR-4715-5p, hsa-miR-4716-3p, hsa-miR-4716-5p, hsa-miR-4717-3p, hsa-miR-4717-5p, hsa-miR-4718, hsa-miR-4719, hsa-miR-4720-3p, hsa-miR-4720-5p
